# KU812

Organism: Homo sapiens
Source: Harmonizome dataset Klijn et al., Nat. Biotechnol., 2015 Cell Line Gene Expression Profiles
Set type: cell line
Association: gene-cell line associations by differential expression of gene across cell lines
Measurement: gene expression by RNA-seq

A immortal human blood cell line cell that has the characteristics: Chronic myelogeneous leukemia, Ph1 chromosome (+),basophi-like cells. (Cell Line Ontology, CLO_0050989)

High expression (1639):
ACSBG1, PKLR, APOL4, ANK1, SPTB, LEPR, FAM89A, ANKLE1, GUF1, MIR1182, SLC25A37, MAGI1, AGPAT5, HMBOX1, JARID2, HMBS, MINPP1, MICALL2, PKDREJ, ELOVL6, KIAA1586, RIOK1, SLC2A4, TFRC, ERFE,
C6orf163, DYRK3, DDB1, SF1, EGFL7, SNORD22, NME9, MDN1, SNORD20, ADAT2, ZUP1, TBP, RSRP1, ZNF451, CDAN1, WDR89, MED23, ZKSCAN3, NMU, SNORA48, SLC4A1, NFRKB, ZBTB3, MIIP, KIAA0586,
RREB1, SLC39A8, CDKN2AIP, DMTN, LDB1, SNORD27, SNORD100, HBS1L, SYNCRIP, N4BP2L1, MRPL16, TUBGCP4, INTS9, SLC12A6, EPS15, KATNA1, MAN2A2, HERC2P2, RPUSD4, SCAF8, REXO2, PRP4K, ZRANB2-AS1, UROD, SNORD26,
WASH3P, STYX, XPO7, SNORD30, PGBD4, NEU3, SNORD28, BLVRB, CENPC, DNAJC6, NARF-IT1, ERMAP, GPT, SAFB2, RFESD, ZSCAN26, TPTE2P5, ZFPM1, MED16, SNORD31, PROSER2-AS1, SNORD29, TPSG1, NUP153, STXBP5,
SNORD101, TFR2, USP24, USP45, SNORD84, SOS1-IT1, TUBGCP5, BMP2K, SNORD37, KCNH2, ZNF234, STK11, RBM25, MRM1, MCPH1, VWA5A, GAR1, SNORA33, ZKSCAN8, SNORD21, MOB1B, ATP7B, DNAJA4, SNORA20, FADS2,
PPOX, HEXD, GGA3, SENP6, ABCB10, EPOR, MPIG6B, ESR2, TBC1D32, LRTM3, SNORA29, MIR3934, NUP54, WRN, CCDC61, ANKRD17, HK1, ZNF207, E2F3, DIAPH1, RYR3, SNORD110, METAP1, CLDN20, LOC100507656,
PICALM, SEC24B, SRSF5, ICAM5, CDYL, ZNF292, TUBB1, HERC2P9, MEN1, LOC100288123, LOC100288637, LOC100506486, SNORA51, FUT1, YOD1, SNORD57, CEP57L1, NUP43, PIM1, MTHFR, SNX32, WDR27, SNORD46, PRRC2A, NPL,
WRNIP1, UBAC1, RPL23AP53, ITGA2B, SNORD15B, SLC39A3, SDAD1, RBM12B, RBM12B-AS1, ALOX12B, MORC3, UBE3D, SNORD45A, HERC1, RBM15, USP48, SRSF11, CCDC162P, NARF, SOS1, FAM117A, AFG2A, SNORD1A, PLIN5, ZNF696,
AKAP8L, LOC100288069, GP1BA, DFFB, LOC100289511, ZNF480, ZNF814, HNRNPD, GP6, SNORD35B, ADCY10, ACIN1, TAF6L, SNORA68, BRD4, PCM1, ARID1B, NFE2, SNORD18A, GNPDA2, SNORD38A, PLAGL1, CAT, ATM, RPL18A,
SLC25A15, ZKSCAN8P1, ZNF574, MAP2K2, SNORD102, PLA2G6, MYLK4, MAP3K7, SNORD17, SNX5, PDCD2, MIR621, PCYT2, FXN, REXO1, ACLY, GCDH, PRPF19, ZNF132, GMPR, TMEM14C, GLUL, TMC6, SFPQ, ZSCAN12,
PRDM10, ABHD17A, ELP3, ERI1, NFIA, SNORA27, STXBP5-AS1, FECH, CDC5L, CACTIN-AS1, ZNF526, VRK3, ZNF121, BSDC1, SNORA52, TBPL1, SNORD35A, AFF1, BTRC, PSMG4, CEP43, LOC100506459, RUVBL2, TMEM91, SNORD10,
YTHDC1, INTS5, STAB1, ZFYVE1, ZDHHC14, AFG1L, CHERP, TMEM242, NLE1, PRKAR2B, PPARA, AASDH, STAT5B, ACCS, EMID1, STAT5A, ANKRD27, TGS1, UBR5, ALDH8A1, TOP1MT, SCLT1, AMMECR1, PHF3, SNORD34,
ATG14, ZNF160, ZNF808, TTC12, SNORD45B, ABCC4, TRMT5, MAPK14, ZSCAN9, GNA15, CACTIN, RNF169, STON2, GUCA1B, ABCF1, MCM9, DLGAP5, METTL13, AARS2, KYAT3, UBR4, AK8, KLF3-AS1, COLQ, BNIP3L,
TAS2R5, FKBP5, SNRNP70, SNORD33, LTV1, ZNF175, SMARCA5-AS1, RAG2, CITED2, CSPP1, ARMC8, CCDC25, RAPGEF2, RILP, ZNF784, RHCE, PPP2R5B, ZNF584, RYBP, SCAF4, PCF11, CDC40, MYC, LENG8, GAB3,
SNORA67, TCP1, ZNF223, MTA2, NBAS, ALAD, FASN, MIR4745, POLR1HASP, ZNF596, MFHAS1, HCG27, TTC32, VCPIP1, CEP164, EIF3A, LOC100506379, NHLRC4, ZNF404, RNF214, MIR4685, GTPBP6, MTRES1, TMEM14B, UNC13D,
FBXO34, ZFP36L2, CLP1, PGBD2, CBLL1, MTHFD1, CPOX, ALG11, PNISR, KRI1, LYL1, GUSBP4, POLG2, SRP72, SNORD56, ZNF202, MRE11, EPB41, ABHD18, UBAP2L, AFMID, GATA2, LINC01140, LTC4S, AGO2,
PTPN7, DDI2, WDR74, YBX1, DCAF5, RPF2, BBS12, SHPRH, SNORD16, KBTBD7, C19orf44, TTK, MIR1909, MTSS1, DHX34, DCAF4, CNKSR3, CCDC57, MACO1, GART, SMPD2, PHF10, FAM47E, DCUN1D5, GPATCH2L,
RXRB, ZNF17, GPATCH8, ZBTB44, CTNNBL1, MYB, PCCB, MPP1, SNORA75, DPF2, ATG2A, VN1R1, FRRS1, CEP152, LRRC56, HNRNPA1, PPIL6, HEBP1, TRIM28, MUS81, SLC29A2, SNORD83A, WDHD1, YLPM1, ZNF155,
ZSCAN22, PCMT1, PTBP1, C8orf82, BUD13, FAM120B, HIPK1, FLACC1, RPL7, INTU, ABCE1, LOC731605, RFX1, EBLN2, RAD51-AS1, CCDC28A, DENND10, POFUT3, TMEM161A, NUP62, MAP3K4, AKAP8, HELZ, FARS2, CCS,
RIPOR3, TAF8, SNORD103A, FERMT3, SON, LOC283788, ATXN3, MEX3B, ATP8B3, TBC1D4, ZBTB24, METTL3, TBC1D22B, ZNF830, DDX39B, ZBTB9, ZNF587, ASF1A, RANBP9, SNORD104, CASP3, MTO1, ATP6V1G2-DDX39B, NUFIP2, NOL11,
CHD2, TMEM217, SPIN2B, XPO4, POLR1C, SNX3, UBE2Q2P1, NAA15, MIR4722, TEPSIN, RTCA-AS1, MED26, CHD7, NEAT1, NCAPD3, C6orf89, ASCC3, LATS1, TJAP1, ARID4A, MAN2C1, LINC01128, DAZAP1, METTL14, ZNF749,
ECI2, SPIN4, SPATC1L, TBC1D12, SNORD55, WDR88, NADK2, MKNK1, CAPS2, MAP2K7, PPAN, CUL5, POLG, KPNA5, DOT1L, KAT2A, GPBP1L1, ZNF225, ZBTB37, ZNRF2P2, RAVER1, HMGB2, CCAR2, RBM5-AS1, SUGP2,
TRAPPC11, TBCK, BOP1, LSS, CRACD, N4BP2L2-IT2, TUT1, ZNF333, SNORD83B, TARS3, ZNF227, MZF1, A4GALT, LRRC69, ZBTB7A, PHF7, LINC01530, APOC1, NECAP2, SSRP1, DLEU1, MKNK1-AS1, MED24, MIR4442, SNORD25,
HHEX, FBXO30, HNRNPL, DPY19L2P3, FOSB, PSTPIP2, ZRANB2, PISD, TOB2P1, CEP85, CPSF1, MSH5, MAK16, IVD, ZNF224, SLC18A2, FAM87B, FBXL4, REX1BD, AQR, GPATCH1, SNORA73A, RGS9BP, CLASRP, CARD8,
NLK, ENY2, GMNN, WDR59, SNORD6, USP36, ITGAM, PAK1IP1, SNORD54, ZPR1, TMEM216, FAM76B, BCLAF1, CRTC1, AREL1, LOC100128416, CWF19L2, TXN2, ABCC5, STRADB, MBOAT2, AMHR2, UTP14C, SLC9B1, MSH5-SAPCD1,
LINC01011, DOHH, FAAP100, TET2, URB1, HSPA8, SCARNA16, SRPK1, CROCCP2, LINS1, SLC13A4, CTSW, SLC11A1, KLF16, RBM26, TEX2, TIMM13, SARS2, KBTBD3, ORC3, HDAC7, ZNF546, MRPL1, VRK1, UBE2D3,
CYB5R5, SNORD94, SLC22A23, FBXO25, PLRG1, ZNRF2P1, RSAD1, RPP21, RIPK1, RCL1, EGFL8, THEMIS2, UBXN6, SAFB, RBM5, SMARCA5, MAK, MKS1, EXOC5, FEM1A, SUPT20H, MAST4, GTF3C6, FAM229A, SNORD19B,
RING1, PRELID2, HSPA4L, POLD1, PTPRA, TFDP1, FBXO9, TSNARE1, RFX7, ZNF671, CTR9, ZSCAN16, INTS4, SNORA6, EBPL, SIK3, MYSM1, GATAD2A, SLC43A3, SMIM8, GOLGA8B, DNAJB13, HINFP, PUM1, SART1,
ZNF770, BYSL, UPF3A, KTN1-AS1, PCP2, TMOD1, SNORA73B, ZNF112, THRAP3, SRSF4, CCDC81, SNORD88B, ACAD8, PPT2-EGFL8, ZNF417, NXF1, MIR636, TICRR, USP32, CAPN11, PLCB2, AKAP19, SUGP1, NIPSNAP3A, SNIP1,
TEX56P, CDK8, REP15, CD4, NPB, KLHDC8B, GOLGA8A, RSBN1, PRMT9, IKZF4, LSM6, SLC29A1, GFUS, PRDM10-DT, PLK4, SAPCD1, ZNF692, GRWD1, SNORD18B, LAT, WSB1, SERBP1, CEP104, MIR4639, JRK,
SNORD76, CCDC17, MTERF3, ELL, RAB6B, MAN1A1, ZNF324B, KEAP1, PDE6G, BPTF, ZNF222, LOC100379224, PPAN-P2RY11, ZBTB25, SRSF10, REEP4, DDX6, HSPA6, HNRNPH1, PIEZO1, FBXO43, MMS22L, RNGTT, INTS10, DCXR,
CDC16, PAN3-AS1, RIOX1, SNX1, GABPB1-AS1, TEC, GOLGA6L5P, WHAMMP1, TRIM39-RPP21, IL18BP, CNTF, ALOX12, WTAP, EXOSC10, SOCS2, SNORD50A, ABHD5, LYRM4, SNHG1, ZNF565, CPSF7, ZNF69, RCHY1, LOC286367, LOC100130357,
SRSF2, TPST2, MTRF1L, RNF123, NIPSNAP3B, SLC43A1, NPAT, LOC100506634, ZNF146, MCM4, FES, LYN, LRFN4, RNH1, ARRDC2, GFOD3P, FOXO3, SEC31B, DDHD1, ZNF221, GNL2, CLCN4, CHAF1A, TENT5C, SNORD88C,
DNAJC11, USPL1, TANC1, TRIM33, SMARCAD1, COIL, LAPTM5, ERMARD, ZKSCAN4, TERT, CISH, MLLT3, UPF1, CTU1, ZNF792, PABPC1, MIR3916, CASP8AP2, LBR, RPP40, ZNF573, LSM7, DENND4A, VIRMA, EYA3,
ALDH16A1, SCARF1, MASP2, SNHG20, VPS37B, CDADC1, IRAK1BP1, LOC100506562, EZH1, ZBTB1, HELQ, LOC100507053, POMK, EIF2S1, ING2, SIAH2, UBR2, MAPK1IP1L, MACROD1, MIR939, RBM14, PLAC8L1, SLC45A4, LOC100506321, CLCN6,
ZHX1, MGA, LOC653160, MYLIP, QTMAN, SDHAP1, ENGASE, ZNF318, KPTN, ZNF284, RPS12, SPTBN2, PPP2R2A, FAM86B3P, SMAP2, TESMIN, R3HDM4, PITHD1, LCA5, IBTK, MTERF2, ZNF600, KIF4B, FNTA, FBXW7,
UBE2O, TMEM200B, ZC3H3, ILF3, PSMA3-AS1, GPHN, ELOVL5, ADHFE1, AGER, UBXN8, LOC100507487, PRR29, ARMC6, ZNF83, SNORA81, GPR146, ZDHHC2, SRP68, TRMT44, FKBP8, ZNF414, SPEN, VPS26B, AP4B1, CLIC2,
CEP57, SRRM1, RECQL5, HPS1, LRRC24, SNORA40, RNPC3, HNRNPM, ABCA7, CDK11B, TPR, CDCA2, MLXIP, TMEM131L, PPP1R14B, CIRBP-AS1, KSR1, SYMPK, NAF1, SEMA3F-AS1, INO80, SNORA26, LEO1, METTL17, TNXB,
AMD1, NUP85, DLAT, FCHO1, NKAPD1, PRO0611, LOC100287049, MIR4695, LOC644961, PSMG1, NOL7, RFTN2, MED25, MAP1S, METAP2, SNRPA, PPIP5K2, ADCY10P1, TFDP2, KCNQ4, TPP2, SKIC2, PPT2, GDPD1, ASH2L,
GGACT, SEMA6C, HELB, NAA16, B3GNT2, CHEK1, SNORA66, TARBP1, UBA52, SNORD48, TRMT13, LOC100506124, ATXN7L2, ZNF8, TCERG1, SENP8, NDFIP1, INTS6-AS1, AASDHPPT, FARSA, NPC1L1, GMEB1, SPAG17, MED1, RORA,
ANGPT2, SNORA71B, LOC100506990, EIF4E, ORC4, MCM3AP, PPP2R2D, SENP7, BLOC1S5, TMC8, KLHDC3, GNRH1, DECR1, ELF2, TRIM27, ATG16L2, FAN1, ZNF850, POLR1H, HEATR6, STAR, CAPRIN2, UBA2, SUGT1, ZNF614,
SNORD14B, HDAC2, CLNS1A, TMEM126A, DNM2, OTUD3, GPALPP1, UCP2, OCLM, PCNT, RB1CC1, FOXK2, AP4B1-AS1, HEATR1, VPS13C, URI1, AKAP17A, KMT2B, NOAZFP, PHIP, MIR761, YTHDF2, TIMM29, SNORD4A, JADE1,
ANKRD9, SNORD98, PEAK1, CDC27, IGHMBP2, SOD1, MIR4691, PLCXD1, MFSD11, PHRF1, NUDT3, FBXO5, UBOX5, EEF1A1, KIF28P, SNX9, NSUN4, GLMN, SEMA3G, ZNF391, MIGA2, DCAF8, SCARNA27, GCAT, EIF4A3,
PLPBP, VPS13A-AS1, ZNF628, CDK11A, LOC100507071, PDIK1L, UQCC2, EXOC1, NUFIP1, ZBTB45, VPS13B, IKZF5, MCM3, LOC100652894, TFAP2E, ZNF776, CCER2, NAT9, CENPE, RFNG, FKBPL, TOMM6, SSPOP, SNORA8, ERICH1,
COPS5, POLR3D, LOC646762, ZNF136, ZGRF1, STAT4, LOC100506282, WDR3, CD164, SLC10A7, ZNF280D, ZNF226, C21orf58, CUL4A, ZNF70, CCDC112, ZNF321P, LRRC39, ZNF264, CNOT7, GEMIN7, BRD2, INO80D, SMG1P1, MCRIP1,
REST, UBE2G2, PLD6, LOC284600, TTC27, ZMYM6, PRMT5, HCG18, N4BP2L2, KDM4B, PPP6R1, ZNF395, THYN1, CEP295, ZNF233, JAK2, CCNE1, DCAF6, KMT2A, NDUFAF1, R3HCC1, BICRAL, NPPA-AS1, POLR1A, RARS2,
ISOC2, SNORD14C, XPO5, AQP1, MGAT3, SNORD15A, CIDEB, AARSD1, ZNF816-ZNF321P, POLR2A, DDX10, EPS15L1, VPS33B, ESAM, TYK2, P2RX5, IREB2, PNCK, ATF6B, TNFRSF25, MIR4712, TSSK3, LOC100128908, ICE2, LOC100131564,
KXD1, VWCE, NRDE2, LINC00342, SEMA4C, MTNAP1, CCT8, LOC100507547, ANKRD49, SNRPC, ACSL4, CISD2, RLF, FAAHP1, TMA16, MAT2A, C19orf25, NBN, ZNF845, TGFBR3L, THAP1, ZNF529, MALAT1, KCTD20, XAB2,
SIN3B, ZNF852, KDM1B, NASP, SNORD50B, BAHD1, TAF15, KAT5, PDE4DIP, SLIRP-OT1, TTI2, PIGY, EEF1E1-BLOC1S5, SNORD59B, DPP3, GRIK5, CPQ, SCARNA13, NUP133, MRPL2, CCDC32, GTF2A1, SNORD2, TSSK6, MIR632,
WBP4, LOC100289580, ZCCHC3, ZNF551, CDC42BPA, SLC9B2, TIMM23B, SNRPA1, MIR1248, PCID2, EFL1, APOBEC2, COQ8A, TAF11, FIP1L1, MED6, POLR2E, SIRAL2, ZNF530, GIPR, ZNF473, DUSP2, NARS2, MYCBP2, VPS13D,
SLTM, CHD5, SKI, TLCD4-RWDD3, NFYA, NKTR, SNORA64, SURF6, LRIG2, THSD1P1, DHX16, QTRT1, LOC153684, BUB1B, CASS4, RANBP10, SNORA55, ZNF761, SNORD74, MYO9A, ALDH6A1, SSBP3, TRAPPC9, NUDT19, DNAJC8,
PPM1A, MYO1F, MFAP1, HNRNPC, ATP6V0A1, TAF1D, XRRA1, INKA1, SNUPN, GGNBP2, ANKRD10-IT1, CWC15, SETD2, IBA57, SNORD12B, MLH3, MRPL4, MAP3K5, SGMS1, C8orf44, MPHOSPH8, SNAP23, C1orf174, RPS3, LOC283887,
RPL21, DDX52, SNORD5, RPL4, MARCHF8, NFATC1, ISCA2, DCAF15, TECTA, TMEM135, ADCK1, LOC100507412, TGFB1, RNF8, EIF2B3, NRGN, MIR4746, TMPRSS9, PRKDC, INTS6L, ANKRD36C, TRIM17, FRG1, LINC01347, ITPA,
MIR548D1, THOP1, NUP58, LOC100505991, PDZD8, TAF4B, SCARNA12, GABBR1, INCENP, KCNK6, CCNK, MIR186, FBL, ODAD1, SLC27A5, ASAH1, SPPL2B, GLI4, AK2, SEC31A, SASS6, ACAT2, MIR548AA1, CARNS1, ZNF266,
SPTBN4, SNORD44, GLRX5, MED20, POLR3E, LARP1B, DHX9, PNN, SNORA72, CD2AP, NSMAF, MRPL14, MYO1G, MRPS31, RAB37, HSF2, ZNF550, STRIP1, CRPPA, UBE4A, ZNF317, PPID, KBTBD8, DUS3L, ATAT1,
SNORA62, TUBE1, RPL18, ZNF496, GPLD1, AGPAT3, NECTIN1, MIR1254-1, SLC35A1, PPP6R3, RASGRP4, ZBTB11, DEAF1, TMEM63B, GCNA, VARS1, LY6G5B, ANGEL1, TONSL, ARAP1, ESD, SF3A1, RNF24, MBNL1, CEP85L,
CDH26, HMGN3-AS1, DNPH1, UQCC3, TMOD4, MIR877, THAP3, CLPB, LOC100506596, FLJ45513, FABP5, FAM8A1, ZNG1B, LPAR5, SCFD2, SNORD59A, GFOD1, CHAMP1, TRAK2, SCOC-AS1, WASH2P, TMEM74B, PTDSS2, ZBTB22, FCHO2,
CLCN5, NADK, RBM6, CEP44, ABHD16A, GPATCH3, NFKB1, LTB4R2, GPR135, SLC25A19, CFAP97, BRWD1, TMEM164, CCDC18, KNL1, LOC100507557, ZNF416, ECHDC1, EP400P1, SNORD69, PREP, TRMT1, SNORD12C, DDX1, ZNF562,
RIN3, ZNF888, MBD5, ZNF611, RASIP1, SNORD19, ARHGEF6, RPAP1, SAP30, SQLE, CREBZF, ANKAR, ARV1, CDKAL1, CHMP7, HCN3, PHOX2A, OBI1, ZNF283, RANBP3, PCCA, RFXAP, GBE1, ARAP1-AS2, ARID1A,
SNORD32A, KAT6A, HMGN3, EIF3J, SNORD43, GADD45GIP1, ZNF461, CACNA1I, TSSK4, MRPS12, ZNF587B, ZNF45, APBA3, PCSK4, VPS51, TMEM165, NGDN, ESPN, TM2D3, WASF1, MAX, MBTD1, MAU2, RWDD3, FZD3,
NR1H2, HERC2P10, FBRSL1, MORC2, ZNF559, ANKRD36, NEK1, ZNF805, ZNF566, SZT2, SNORA13, TXNIP, ZNRF1, MAF1, RPTOR, CLPX, NADSYN1, CLYBL, RASA3, RNASET2, PVT1, MKNK2, NAT10, TBX19, MRAP,
PAICS, ZC3HAV1, MIR4742, MIR17HG, TSLIG3B, NT5M, CCNDBP1, NSD3, ALDH4A1, ARL4A, ZNF211, CDH1, TRIT1, TMEM109, ANP32A-IT1, ZNF706, STOM, SMIM5, NUDT4, WASHC2A, LOC100131691, ZNF304, OAZ1, LINC00115, LUC7L3,
SNORD42B, PPIH, ARGLU1, AGAP6, ZNF766, ZNF22-AS1, PAXBP1, YTHDF3, IKBKB, POLN, SRSF1, HSP90AB3P, RNF121, PAN3, BCL6B, FUZ, LYSMD4, PPIE, FASTKD5, ADAT3, MIR1281, MRPS18C, PLIN2, PPIL4, JRKL,
ZFC3H1, MLLT1, TPM3P9, NGLY1, TRIM35, LRRC14, PTGS1, SDE2, TBC1D7, RELT, FOS, TMCO6, H4C3, UCHL5, CEP350, ZNF7, SNORD63, LINC01000, PPP2R1B, MT-TS2, ABCC10, MRS2, SSX2IP, TRMT11, ADAM32,
CSNK1G2, ZNHIT2, RNF130, NPIPA3, TIMM44, RO60, SLC60A2, RPL38, LSMEM1, MTMR9, KDM1A, ZNF419, TBC1D23, SNORD36B, NRDC, PPFIA4, U2AF2, PIAS1, KHDC4, TTC13, PRDM2, SPCS2, URB2, ZNF252P-AS1, ZNF561,
TAF2, HMGB1, PIGQ, RBIS, PKD1P1, SNORA1, ALYREF, LOC100129033, ALDOC, EZH2, ZBTB48, SETD4, MTDH, SYNGR1
